Relations of Homo sapiens SLC6A5 in curated interaction databases, through Pathway Commons

SLC6A5 interacts with AMFR (BioGRID) [PMID 33961781]; ARL6IP5 (IntAct/BioGRID) [PMID 28514442]; ATF1 (BIND) [PMID 15806162]; ATF2 (BIND) [PMID 15546613]; ATL2 (BioGRID) [PMID 33961781]; ATP5F1B (IntAct/BioGRID) [PMID 28514442]; ATP5PB (IntAct/BioGRID) [PMID 28514442, 33961781]; BCL3 (BIND) [PMID 15829968]; BRI3BP (BioGRID) [PMID 33961781]; CERS6 (BioGRID) [PMID 33961781]; CHP1 (BioGRID) [PMID 33961781]; CHUK (BIND) [PMID 15494311, 15808510]; CREB1 (BIND) [PMID 15806162]; CREBBP (BIND) [PMID 15808510]; CTNNB1 (BIND) [PMID 15592430, 15829968]; DERL2 (BioGRID) [PMID 33961781]; E2F1 (BIND) [PMID 11799067, 15574337]; E2F2 (BIND) [PMID 15574337]; E2F3 (BIND) [PMID 15574337]; E2F4 (BIND) [PMID 11799067, 15525513, 15782160]; ELK1 (BIND) [PMID 15806162]; EP300 (BIND) [PMID 15494311]; ERBB2 (BIND) [PMID 15380516]; ERCC3 (BIND) [PMID 15893730]; ESR1 (BIND) [PMID 15808510].
SLC6A5 interacts with ESX1 (BIND) [PMID 15897875]; GNB2 (IntAct/BioGRID) [PMID 28514442]; GNG5 (IntAct/BioGRID) [PMID 28514442]; GOLGA5 (IntAct/BioGRID) [PMID 28514442, 33961781]; GPR89A (IntAct/BioGRID) [PMID 28514442, 33961781]; GPR89B (BioGRID) [PMID 28514442, 33961781]; GTF2B (BIND) [PMID 15897875]; H3-4 (BIND) [PMID 15494311]; HDAC3 (BIND) [PMID 15494311, 15829968]; IFI35 (BIND) [PMID 15380516]; IKBKB (BIND) [PMID 15494311]; JUN (BIND) [PMID 15546613, 15806162]; KAT5 (BIND) [PMID 15829968]; KLF2 (BIND) [PMID 15735666]; LNX1 (BioGRID) [PMID 22889411]; MAP3K1 (BIND) [PMID 15829968]; MBD1 (BIND) [PMID 14633992]; MBD2 (BIND) [PMID 14633992]; MBD3 (BIND) [PMID 14633992]; MECP2 (BIND) [PMID 14633992]; MED1 (BIND) [PMID 15989967]; MYC (BIND) [PMID 15856024]; MYCN (BIND) [PMID 15660126]; NAT14 (IntAct/BioGRID) [PMID 28514442, 33961781]; NCOA3 (BIND) [PMID 15808510].
SLC6A5 interacts with NCOR1 (BIND) [PMID 15829968]; NCOR2 (BIND) [PMID 15494311]; NFKB1 (BIND) [PMID 15494311, 15829968]; NPLOC4 (BioGRID) [PMID 33961781]; ORC2 (BIND) [PMID 15910003]; OXA1L (BioGRID) [PMID 33961781]; PFKM (BioGRID) [PMID 33961781]; PIAS2 (BIND) [PMID 15580267]; POLR2A (BIND) [PMID 15565158, 15808510, 15829968, 15899964]; RAB35 (BioGRID) [PMID 33961781]; RB1 (BIND) [PMID 15716956]; RBL2 (BIND) [PMID 15525513]; RELA (BIND) [PMID 15494311, 15652748, 15660126]; RETREG3 (IntAct/BioGRID) [PMID 28514442, 33961781]; RUVBL1 (BIND) [PMID 15829968]; RUVBL2 (BIND) [PMID 15829968]; SCAMP3 (BioGRID) [PMID 33961781]; SDCBP (HPRD) [PMID 15276154]; SERPINB13 (BIND) [PMID 15829968]; SIGMAR1 (BioGRID) [PMID 33961781]; SLC3A2 (BioGRID) [PMID 34709416]; SNX19 (BioGRID) [PMID 33961781]; SP1 (BIND) [PMID 11988536]; SRF (BIND) [PMID 15806162]; STARD3NL (BioGRID) [PMID 33961781].
SLC6A5 interacts with STX1A (BioGRID/HPRD) [PMID 10722844, 15276154]; SURF4 (BioGRID) [PMID 33961781]; TAB2 (BIND) [PMID 15829968]; TAF1 (BIND) [PMID 15899964, 15988478]; TBC1D24 (IntAct/BioGRID) [PMID 28514442]; TM9SF1 (BioGRID) [PMID 33961781]; TMEM126A (BioGRID) [PMID 33961781]; TMEM186 (BioGRID) [PMID 33961781]; UBAC2 (BioGRID) [PMID 33961781]; UBE2D1 (BIND) [PMID 15494311]; UFD1 (BioGRID) [PMID 33961781]; VKORC1L1 (BioGRID) [PMID 33961781]; XRCC5 (BIND) [PMID 15910003]; YIF1B (BioGRID) [PMID 33961781]; YIPF3 (BioGRID) [PMID 33961781]; YIPF5 (BioGRID) [PMID 33961781]; YWHAE (BIND) [PMID 15494311]; ZBTB17 (BIND) [PMID 15856024]; ZBTB33 (BIND) [PMID 15543138].